GO0031528 microvillus membrane
Rattus norvegicus, miEAA, miRWalk GO mature

microRNAs (3):
rno-miR-125a-5p, rno-miR-455-5p, rno-miR-125a-3p
